positive regulation of cytokine production
Mus musculus, Gene Ontology annotations

Any process that activates or increases the frequency, rate or extent of production of a cytokine.

Identifier: GO:0001819
Synonyms: up regulation of cytokine production; up-regulation of cytokine production; upregulation of cytokine production
Parent terms: is a regulation of cytokine production; is a positive regulation of gene expression; is a positive regulation of multicellular organismal process
Regulates: positively regulates cytokine production
Child terms with annotated genes: positive regulation of cytokine production involved in immune response (74); positive regulation of vascular endothelial growth factor production (30); positive regulation of type I interferon production (104); positive regulation of chemokine production (88); positive regulation of connective tissue growth factor production (1); positive regulation of granulocyte macrophage colony-stimulating factor production (13); positive regulation of type II interferon production (84); positive regulation of interleukin-1 production (74); positive regulation of interleukin-10 production (46); positive regulation of interleukin-12 production (45); positive regulation of interleukin-13 production (15); positive regulation of interleukin-15 production (1); positive regulation of interleukin-16 production (1); positive regulation of interleukin-17 production (28); positive regulation of interleukin-18 production (12); positive regulation of interleukin-2 production (41); positive regulation of interleukin-21 production (2); positive regulation of interleukin-22 production (1); positive regulation of interleukin-23 production (7); positive regulation of interleukin-3 production (3); positive regulation of interleukin-4 production (25); positive regulation of interleukin-5 production (13); positive regulation of interleukin-6 production (114); positive regulation of interleukin-8 production (88); positive regulation of type III interferon production (1); positive regulation of transforming growth factor beta production (21); positive regulation of fibroblast growth factor production (6); positive regulation of platelet-derived growth factor production (2); positive regulation of interleukin-33 production (1); positive regulation of cytokine production involved in inflammatory response (36); positive regulation of glial cell-derived neurotrophic factor production (2); positive regulation of macrophage colony-stimulating factor production (3); positive regulation of tumor necrosis factor superfamily cytokine production (122); positive regulation of endothelin production (3)
Aspect: biological process
Further genes annotated only to more specific terms: 492
Evidence codes: IBA biological aspect of ancestor; IDA direct assay; IEA electronic annotation; IGI genetic interaction; IMP mutant phenotype; ISO sequence orthology; ISS sequence or structural similarity

Genes annotated directly (52):
- Agt (angiotensinogen): involved in, IMP PMID:19023134; ISO
- Agtr1a (angiotensin II receptor, type 1a): involved in, IMP PMID:19023134
- Batf (basic leucine zipper transcription factor, ATF-like): involved in, IMP PMID:19578362
- Bcl10 (B cell leukemia/lymphoma 10): involved in, IDA PMID:22265677
- C1qtnf3 (C1q and tumor necrosis factor related protein 3): involved in, IDA (has output Retn) PMID:17299102; IEA; ISO
- Card9 (caspase recruitment domain family, member 9): involved in, IDA PMID:22265677; IMP PMID:26679537; IEA; ISO
- Casp1 (caspase 1): acts upstream of or within, IMP (positively regulates cytokine production) PMID:18490713 | involved in, IDA PMID:21147462; ISO
- Ccdc88b (coiled-coil domain containing 88B): involved in, IMP PMID:25403443
- Cd14 (CD14 antigen): involved in, IBA; ISO; IEA
- Cd209d (CD209d antigen): acts upstream of or within, IDA PMID:19770268; IGI with Tlr2 PMID:19770268; IGI with Syk PMID:19770268
- Cd300c2 (CD300C molecule 2): acts upstream of or within, IDA PMID:12874256
- Ceacam20 (CEA cell adhesion molecule 20): involved in, IDA PMID:26195794
- Clec4e (C-type lectin domain family 4, member e): involved in, IDA PMID:18776906
- Clec4n (C-type lectin domain family 4, member n): involved in, IDA PMID:20493731
- Clec5a (C-type lectin domain family 5, member a): involved in, IMP PMID:18496526
- Crtam (cytotoxic and regulatory T cell molecule): involved in, IEA; ISO; ISS PMID:15811952
- Dlk1 (delta like non-canonical Notch ligand 1): acts upstream of or within, IDA PMID:21308776
- Eif2ak2 (eukaryotic translation initiation factor 2-alpha kinase 2): involved in, IMP PMID:20038207
- Ereg (epiregulin): involved in, IMP PMID:16182244; ISS; IEA; ISO
- Fgr (FGR proto-oncogene, Src family tyrosine kinase): involved in, IDA PMID:21746961
- Gata3 (GATA binding protein 3): acts upstream of or within, IDA PMID:18792410
- Havcr2 (hepatitis A virus cellular receptor 2): involved in, IMP (occurs in lung; occurs in spleen; occurs in macrophage; happens during positive regulation of defense response to bacterium; has input Il18) PMID:20937702
- Hilpda (hypoxia inducible lipid droplet associated): involved in, IEA; ISS; ISO
- Htr2b (5-hydroxytryptamine (serotonin) receptor 2B): involved in, IMP PMID:19023134; ISS; IEA; ISO
- Il15 (interleukin 15): involved in, IBA
- Il21 (interleukin 21): involved in, IBA; IEA; ISO
- Il33 (interleukin 33): involved in, IBA
- Il36a (interleukin 36A): acts upstream of or within, IDA (positively regulates cytokine production) PMID:21860022
- Il36b (interleukin 36B): acts upstream of or within, IDA (positively regulates cytokine production) PMID:21860022
- Il36g (interleukin 36G): acts upstream of or within, IDA (positively regulates cytokine production) PMID:21860022
- Irak3 (interleukin-1 receptor-associated kinase 3): involved in, IMP PMID:29686383
- Itk (IL2 inducible T cell kinase): involved in, IMP PMID:10213685
- Kat2a (K(lysine) acetyltransferase 2A): involved in, IMP PMID:28424240
- Lgals9 (lectin, galactose binding, soluble 9): involved in, IMP (occurs in lung; occurs in spleen; occurs in macrophage; happens during positive regulation of defense response to bacterium; has input Il18) PMID:20937702
- Lurap1 (leucine rich adaptor protein 1): involved in, ISS; IBA; IEA; ISO
- Mrgprb2 (MAS-related GPR, member B2): involved in, IDA PMID:30686732
- P2rx7 (purinergic receptor P2X, ligand-gated ion channel, 7): acts upstream of or within, IMP (positively regulates cytokine production) PMID:18490713
- Panx1 (pannexin 1): acts upstream of or within, IMP (positively regulates cytokine production) PMID:18490713
- Peli1 (pellino 1): acts upstream of or within, IMP PMID:19734906
- Psg22 (pregnancy-specific beta-1-glycoprotein 22): acts upstream of or within, IDA (positively regulates cytokine production) PMID:22423048
- Ptger4 (prostaglandin E receptor 4 (subtype EP4)): involved in, IDA PMID:19465928
- Rgcc (regulator of cell cycle): acts upstream of, ISO
- S100a13 (S100 calcium binding protein A13): involved in, ISS; ISO
- Slc11a1 (solute carrier family 11 (proton-coupled divalent metal ion transporters), member 1): acts upstream of or within, IMP PMID:1541907
- Syk (spleen tyrosine kinase): acts upstream of or within, IGI with Cd209d PMID:19770268
- Tlr2 (toll-like receptor 2): acts upstream of or within, IGI with Cd209d PMID:19770268 | involved in, IEA
- Tlr9 (toll-like receptor 9): involved in, IDA PMID:21402738
- Tmf1 (TATA element modulatory factor 1): acts upstream of or within, IMP PMID:22553199
- Tnfsf4 (tumor necrosis factor (ligand) superfamily, member 4): involved in, IBA
- Txk (TXK tyrosine kinase): involved in, IMP PMID:10213685; IEA
- Wnt3a (WNT family member 3A): acts upstream of or within, IDA (positively regulates cytokine production) PMID:23677472
- Wnt5a (WNT family member 5A): acts upstream of or within, IDA (positively regulates cytokine production) PMID:23677472

Genes annotated directly: involved in, ISS; IEA; ISO (6):
Arfgap2 Clec9a Glmn Pla2r1 Scamp5 Sod1

Genes annotated directly: involved in, IEA (15):
Nfam1, Il18, Cd276, Cd160, Tlr6, Tlr4, Lep, Tlr5, Tlr1, Fadd, Nod1, Ripk2, Tlr7, Ager, Hspd1

Genes annotated directly: involved in, IEA; ISO (9):
- Adra2a (adrenergic receptor, alpha 2a)
- Agpat2 (1-acylglycerol-3-phosphate O-acyltransferase 2)
- Cadm1 (cell adhesion molecule 1)
- Il10 (interleukin 10)
- Il17f (interleukin 17F)
- Il1a (interleukin 1 alpha)
- Mif (macrophage migration inhibitory factor (glycosylation-inhibiting factor))
- Sting1 (stimulator of interferon response cGAMP interactor 1)
- Tnf (tumor necrosis factor)

Genes annotated directly: involved in, ISO (13):
- Agpat1 (1-acylglycerol-3-phosphate O-acyltransferase 1)
- Agtr2 (angiotensin II receptor, type 2)
- Cd36 (CD36 molecule)
- Gapdh (glyceraldehyde-3-phosphate dehydrogenase)
- Ifng (interferon gamma)
- Il10ra (interleukin 10 receptor, alpha)
- Ins1 (insulin I)
- Ins2 (insulin II)
- Irf3 (interferon regulatory factor 3)
- Ly96 (lymphocyte antigen 96)
- Nr3c1 (nuclear receptor subfamily 3, group C, member 1)
- Optn (optineurin)
- Src (src proto-oncogene, non-receptor tyrosine kinase)
